GO term: extrinsic component of plasma membrane
Species: Escherichia coli K-12
Database: Gene Ontology annotations
Description: The component of a plasma membrane consisting of gene products and protein complexes that are loosely bound to one of its surfaces, but not integrated into the hydrophobic region.
Identifier: GO:0019897
Synonyms: extrinsic to plasma membrane; peripheral plasma membrane protein
Parent terms: is a extrinsic component of membrane; part of plasma membrane
Child terms with annotated genes: extrinsic component of cytoplasmic side of plasma membrane (3)
Aspect: cellular component
Evidence codes: IBA biological aspect of ancestor; IDA direct assay; IEA electronic annotation

Genes annotated directly (3):
- lpxH (UDP-2,3-diacylglucosamine diphosphatase): located in, IEA
- lpxB (lipid A disaccharide synthase): is active in, IBA | located in, IDA PMID:19883124
- parC (DNA topoisomerase IV subunit A): located in, IDA PMID:1334483; IEA

Further genes annotated to more specific terms (2):
cfa, dld
